Gene set: saga complex
Species: Homo sapiens
Database: Harmonizome dataset COMPARTMENTS Text-mining Protein Localization Evidence Scores
Description: A SAGA-type histone acetyltransferase complex that contains Spt8 (in budding yeast) or a homolog thereof; additional polypeptides include Spt group, consisting of Spt7, Spt3, and Spt20/Ada5, which interact with the TATA-binding protein (TBP); the Ada group, consisting of Ada1, Ada2, Ada3, Ada4/Gcn5, and Ada5/Spt20, which is functionally linked to the nucleosomal HAT activity; Tra1, an ATM/PI-3 kinase-related protein that targets DNA-bound activators for recruitment to promoters; the TBP-associated factor (TAF) proteins, consisting of Taf5, Taf6, Taf9, Taf10, and Taf12, which mediate nucleosomal HAT activity and are thought to help recruit the basal transcription machinery. (Gene Ontology, GO_0000124)
Set type: cellular component
Association: protein-cellular component associations from automated text-mining of biomedical literature
Measurement: association by text-mining

Genes (94):
- SGF29 (SAGA complex associated factor 29)
- ATXN7 (ataxin 7)
- H2BC5 (H2B clustered histone 5)
- H2BC9 (H2B clustered histone 9)
- H2BC26 (H2B clustered histone 26)
- H2BC18 (H2B clustered histone 18)
- H2BC7 (H2B clustered histone 7)
- H2BC4 (H2B clustered histone 4)
- H2BC1 (H2B clustered histone 1)
- ATXN7L3 (ataxin 7 like 3)
- USP22 (ubiquitin specific peptidase 22)
- TADA2A (transcriptional adaptor 2A)
- TADA3 (transcriptional adaptor 3)
- TADA2B (transcriptional adaptor 2B)
- TAF8 (TATA-box binding protein associated factor 8)
- KAT2B (lysine acetyltransferase 2B)
- TREX2 (three prime repair exonuclease 2)
- TRRAP (transformation/transcription domain associated protein)
- TBP (TATA-box binding protein)
- ENY2 (ENY2 transcription and export complex 2 subunit)
- H3-7 (H3.7 histone (putative))
- H3-3A (H3.3 histone A)
- H3-3B (H3.3 histone B)
- SUPT20H (SPT20 homolog, SAGA complex component)
- KAT2A (lysine acetyltransferase 2A)
- ZNF569 (zinc finger protein 569)
- ZNF763 (zinc finger protein 763)
- ZNF501 (zinc finger protein 501)
- ZNF629 (zinc finger protein 629)
- ZNF44 (zinc finger protein 44)
- BCL6B (BCL6B transcription repressor)
- ZNF436 (zinc finger protein 436)
- BTAF1 (B-TFIID TATA-box binding protein associated factor 1)
- GLYATL1 (glycine-N-acyltransferase like 1)
- LGALS1 (galectin 1)
- SMARCA1 (SNF2 related chromatin remodeling ATPase 1)
- NUFIP1 (nuclear FMR1 interacting protein 1)
- GTF2B (general transcription factor IIB)
- ZKSCAN7 (zinc finger with KRAB and SCAN domains 7)
- SMARCA4 (SWI/SNF related BAF chromatin remodeling complex subunit ATPase 4)
- SNRPA1 (small nuclear ribonucleoprotein polypeptide A')
- ZNF135 (zinc finger protein 135)
- SMARCA2 (SWI/SNF related BAF chromatin remodeling complex subunit ATPase 2)
- SLK (STE20 like kinase)
- POLR2I (RNA polymerase II subunit I)
- MED26 (mediator complex subunit 26)
- BCL6 (BCL6 transcription repressor)
- TCF3 (transcription factor 3)
- LRWD1 (leucine rich repeats and WD repeat domain containing 1)
- TCF12 (transcription factor 12)
- APTX (aprataxin)
- LGALS7B (galectin 7B)
- RPS5 (ribosomal protein S5)
- TAF15 (TATA-box binding protein associated factor 15)
- H4C6 (H4 clustered histone 6)
- H4C14 (H4 clustered histone 14)
- H4C8 (H4 clustered histone 8)
- H4C15 (H4 clustered histone 15)
- H4C9 (H4 clustered histone 9)
- H4C5 (H4 clustered histone 5)
- H4C4 (H4 clustered histone 4)
- H4C1 (H4 clustered histone 1)
- H4C12 (H4 clustered histone 12)
- H4C2 (H4 clustered histone 2)
- H4C3 (H4 clustered histone 3)
- H4C11 (H4 clustered histone 11)
- H4C13 (H4 clustered histone 13)
- H4C16 (H4 histone 16)
- ADH4 (alcohol dehydrogenase 4 (class II), pi polypeptide)
- MARCKSL1 (MARCKS like 1)
- NBPF1 (NBPF member 1)
- ASH2L (ASH2 like, histone lysine methyltransferase complex subunit)
- SMARCE1 (SWI/SNF related BAF chromatin remodeling complex subunit E1)
- ADH1B (alcohol dehydrogenase 1B (class I), beta polypeptide)
- TERF1 (telomeric repeat binding factor 1)
- CNOT1 (CCR4-NOT transcription complex subunit 1)
- LSM1 (LSM1 homolog, mRNA degradation associated)
- GGH (gamma-glutamyl hydrolase)
- ISYNA1 (inositol-3-phosphate synthase 1)
- PNN (pinin, desmosome associated protein)
- PBX1 (PBX homeobox 1)
- CR1 (complement C3b/C4b receptor 1 (Knops blood group))
- EIF6 (eukaryotic translation initiation factor 6)
- PPP6C (protein phosphatase 6 catalytic subunit)
- PPP3CC (protein phosphatase 3 catalytic subunit gamma)
- PPP5C (protein phosphatase 5 catalytic subunit)
- PPP2CB (protein phosphatase 2 catalytic subunit beta)
- CHD1 (chromodomain helicase DNA binding protein 1)
- PPP3CB (protein phosphatase 3 catalytic subunit beta)
- PPEF1 (protein phosphatase with EF-hand domain 1)
- PPP3CA (protein phosphatase 3 catalytic subunit alpha)
- PPP1CB (protein phosphatase 1 catalytic subunit beta)
- AGPS (alkylglycerone phosphate synthase)
- ME3 (malic enzyme 3)
